Organism: Homo sapiens
Source: Enrichr library Virus-Host PPI P-HIPSTer 2020
Set type: human proteins that interact, or are predicted to interact, with a virus or viral protein
Resource: http://phipster.org/

Genes (45):
APP SUMO2 PFAS STAT1 ESR1 SUMO1 HSP90AB1 BAG3 YWHAG LILRB1 TERF1 YWHAH HSP90AA1 TERF2 SRC EZR SIRT1 DUT ELAVL1 TTN ARRB2 ARHGEF4 YWHAQ ITGA4 SFN
VCAM1 VCP UBC LILRB2 ATP1B1 YWHAB TRIM28 SQSTM1 YWHAZ EP300 B2M KIR3DS1 NPM1 EGFR YWHAE FN1 STAT3 GRB2 ERVK-9 BRCA1

Gene set: Human adenovirus 34 Orf1 protein (gene: E4)
